# absent cd8-positive, alpha-beta t cells

Organism: Mus musculus (genes given as human orthologs)
Source: Harmonizome dataset MPO Gene-Phenotype Associations
Set type: phenotype
Association: gene-phenotype associations from phenotyping studies of knockout mice
Measurement: association by various assays depending on phenotype

lack of the set of single-positive T cells that express CD8 on their surface (Mammalian Phenotype Ontology, MP_0000727)

Genes (10):
B2M CD3E CD8A DCLRE1C ITPKB LAT LIG4 TAP1 TAP2 ZAP70

Link: http://www.informatics.jax.org/searches/Phat.cgi?id=MP:0000727
